Organism: Mus musculus
Source: Alliance of Genome Resources curated wild-type expression
Aspect: anatomical structure

Genes expressed here (183):
- 4933409K07Rik: (TS17, RNA in situ)
- 5830407P18Rik: (TS17, RNA in situ)
- Acaa1b: (TS17, RNA in situ); (TS17, RNA in situ) PMID:21491542
- Acox3: (TS17, RNA in situ)
- Actc1: (TS17, RNA in situ)
- Adam19: (TS17, RNA in situ)
- Adam24: (TS17, RNA in situ)
- Aff3: (TS17, RNA in situ)
- Aldh1a2 (aldehyde dehydrogenase family 1, subfamily A2): (TS17, RNA in situ) PMID:9106168
- Ar (androgen receptor): (TS20, immunohistochemistry) PMID:35317954; (TS19, immunohistochemistry) PMID:35317954; 1 more
- Arl1: (TS17, RNA in situ)
- Arl2bp: (TS17, RNA in situ)
- Bgn: (TS17, RNA in situ)
- Bmal2 (basic helix-loop-helix ARNT like 2): (TS17, RNA in situ)
- Bmp4: (TS17, RNA in situ) PMID:12783782
- Bmpr1a (bone morphogenetic protein receptor, type 1A): (TS20, RNA in situ) PMID:7750489
- Canx: (TS17, RNA in situ)
- Ccdc91: (TS17, RNA in situ); (TS17, RNA in situ) PMID:21491542
- Ccne2: (TS17, RNA in situ) PMID:21491542; (TS17, RNA in situ)
- Cd83: (TS17, RNA in situ)
- Cdh11: (TS17, RNA in situ) PMID:21491542; (TS17, RNA in situ)
- Cdh2: (TS17, immunohistochemistry) PMID:32020708; (TS19, immunohistochemistry) PMID:32020708
- Cdh6: (TS17, RNA in situ)
- Clu: (TS17, RNA in situ)
- Col14a1: (TS17, RNA in situ)
- Col23a1: (TS17, RNA in situ)
- Col3a1: (TS17, RNA in situ)
- Col4a3 (collagen, type IV, alpha 3): (TS17, RNA in situ)
- Col5a1: (TS17, RNA in situ)
- Col5a2: (TS17, RNA in situ)
- Col8a2: (TS17, RNA in situ)
- Col9a1: (TS17, RNA in situ)
- Cox16: (TS17, RNA in situ)
- Crabp1: (TS17, RNA in situ) PMID:1333403
- Crabp2: (TS17, RNA in situ) PMID:1333403
- Csrp1 (cysteine and glycine-rich protein 1): (TS17, RNA in situ)
- Ctbp1: (TS17, RNA in situ)
- Ctc1: (TS17, RNA in situ)
- Ctxn3: (TS17, RNA in situ)
- Cxcl12: (TS17, RNA in situ)
- Cyp1b1: (TS19, RNA in situ) PMID:18391535
- Dact1 (dishevelled-binding antagonist of beta-catenin 1): (TS17, RNA in situ)
- Ddr2: (TS17, RNA in situ)
- Ddx21: (TS17, RNA in situ)
- Dnm3os (dynamin 3, opposite strand): (TS17, RNA in situ)
- Dzip1: (TS17, RNA in situ)
- Emilin1: (TS17, RNA in situ)
- Emx2: (TS17, RNA in situ)
- Eno1: (TS17, RNA in situ)
- Entpd5: (TS17, RNA in situ)
- Etl4: (TS19, knock-in reporter) PMID:9706697
- Ewsr1: (TS17, RNA in situ)
- Fam53a: (TS17, RNA in situ)
- Fbp1: (TS17, RNA in situ)
- Fktn: (TS17, RNA in situ)
- Foxc1: (TS20, RNA in situ) PMID:10704385; (TS17, RNA in situ) PMID:10704385; 2 more
- Foxc2: (TS20, RNA in situ) PMID:10704385; (TS15, RNA in situ) PMID:10704385; 1 more
- Foxp2: (TS17, RNA in situ)
- Fyttd1: (TS17, RNA in situ)
- Gata2: (TS17, knock-in reporter) PMID:15542836
- Gata3: (TS17, RNA in situ)
- Gdnf: (TS17, RNA in situ) PMID:11731455; (TS17, RNA in situ) PMID:10704385
- Gfra1: (TS17, knock-in reporter) PMID:23542432
- Gja1: (TS17, RNA in situ)
- Gli1: (TS17, RNA in situ)
- Gli2 (GLI-Kruppel family member GLI2): (TS17, RNA in situ)
- Gli3: (TS17, RNA in situ)
- Gnb4 (guanine nucleotide binding protein (G protein), beta 4): (TS17, RNA in situ)
- Gpd1: (TS17, RNA in situ); (TS17, RNA in situ) PMID:21491542
- Greb1: (TS17, RNA in situ); (TS17, RNA in situ) PMID:21491542
- Grhl1 (grainyhead like transcription factor 1): (TS17, RNA in situ)
- Gtf2f1: (TS17, RNA in situ)
- Gulp1 (GULP, engulfment adaptor PTB domain containing 1): (TS17, RNA in situ)
- H19: (TS17, RNA in situ)
- Hdgfl3: (TS17, RNA in situ)
- Hey2: (TS17, RNA in situ)
- Hgf: (TS19, immunohistochemistry) PMID:12351166
- Hoxa10: (TS17, RNA in situ)
- Hoxa3: (TS15, RNA in situ) PMID:2879244
- Hoxb9: (TS15, RNA in situ) PMID:2567250
- Hs6st2: (TS16, RNA in situ) PMID:15499561; (TS17, RNA in situ) PMID:15499561
- Igdcc3: (TS17, RNA in situ)
- Igf1: (TS17, RNA in situ)
- Itga9 (integrin alpha 9): (TS17, RNA in situ)
- Itih5: (TS17, RNA in situ)
- Kit (Kit proto-oncogene receptor tyrosine kinase): (TS17, RNA in situ)
- Lamb1: (TS17, RNA in situ) PMID:21491542; (TS17, RNA in situ)
- Lamc1: (TS17, RNA in situ)
- Lef1: (TS17, RNA in situ) PMID:8223271
- Lhx1os: (TS17, RNA in situ)
- Lims1 (LIM and senescent cell antigen-like domains 1): (TS17, RNA in situ)
- Lix1l: (TS17, RNA in situ)
- Loxl1: (TS17, RNA in situ)
- Ltbp1: (TS17, RNA in situ) PMID:21491542; (TS17, RNA in situ)
- Mak16: (TS17, RNA in situ)
- Map3k5 (mitogen-activated protein kinase kinase kinase 5): (TS15, RNA in situ) PMID:17602894
- Max: (TS17, RNA in situ)
- Mbtps1: (TS17, RNA in situ)
- Mecom: (TS20, RNA in situ) PMID:1893871
- Meg3: (TS17, RNA in situ)
- Meis1: (TS17, RNA in situ)
- Meox1: (TS15, RNA in situ) PMID:1363541; (TS17, RNA in situ) PMID:1363541
- Mfap2 (microfibrillar-associated protein 2): (TS17, RNA in situ)
- Mfap3: (TS17, RNA in situ); (TS17, RNA in situ) PMID:21491542
- Mfap4: (TS17, RNA in situ)
- Mfge8 (milk fat globule EGF and factor V/VIII domain containing): (TS19, immunohistochemistry) PMID:10960788
- Mmachc: (TS19, RNA in situ) PMID:21536470
- Mmadhc: (TS19, RNA in situ) PMID:21536470
- Mycn: (TS15, RNA in situ)
- Myl9: (TS17, RNA in situ)
- Myo15b: (TS17, RNA in situ)
- Nampt: (TS17, RNA in situ)
- Nfia: (TS17, RNA in situ)
- Nfs1: (TS17, RNA in situ)
- Ngfr: (TS20, immunohistochemistry) PMID:10491653
- Nid2: (TS17, RNA in situ)
- Nipsnap3b: (TS17, RNA in situ)
- Notch1: (TS15, immunohistochemistry) PMID:17685488
- Nphp1: (TS17, RNA in situ)
- Nr2f2 (nuclear receptor subfamily 2, group F, member 2): (TS17, RNA in situ)
- Nr5a1: (TS20, immunohistochemistry) PMID:32020708; (TS17, immunohistochemistry) PMID:32020708
- Olfml3 (olfactomedin-like 3): (TS17, RNA in situ)
- Osr1: (TS15, RNA in situ) PMID:34256037; (TS15, knock-in reporter) PMID:16790474
- Paics (phosphoribosylaminoimidazole carboxylase, phosphoribosylaminoribosylaminoimidazole, succinocarboxamide synthetase): (TS17, RNA in situ)
- Pax2: (TS20, immunohistochemistry) PMID:1311084; (TS17, immunohistochemistry) PMID:24370450; 3 more
- Pbx1: (TS19, immunohistochemistry) PMID:11118899; (TS19, immunohistochemistry) PMID:11468159
- Pcyox1: (TS17, RNA in situ)
- Pdgfc: (TS19, immunohistochemistry) PMID:11744381
- Pdgfra: (TS17, RNA in situ)
- Pid1 (phosphotyrosine interaction domain containing 1): (TS17, RNA in situ)
- Plet1: (TS17, RNA in situ)
- Podxl: (TS17, RNA in situ)
- Prc1: (TS17, RNA in situ)
- Prdm5: (TS17, RNA in situ)
- Prickle2 (prickle planar cell polarity protein 2): (TS17, RNA in situ)
- Prl3b1: (TS17, RNA in situ)
- Psmc2: (TS17, RNA in situ)
- Ptn: (TS17, RNA in situ)
- Ptp4a2: (TS17, RNA in situ)
- Rad23b: (TS17, RNA in situ)
- Reck: (TS17, RNA in situ)
- Reln (reelin): (TS17, RNA in situ)
- Rgs5: (TS17, RNA in situ)
- Rhoa: (TS17, RNA in situ); (TS17, RNA in situ) PMID:21491542
- S1pr3: (TS17, RNA in situ)
- Sall1: (TS17, RNA in situ)
- Scd2: (TS17, RNA in situ)
- Sema5a: (TS17, RNA in situ)
- Serping1: (TS17, RNA in situ)
- Sfrp2: (TS15, RNA in situ) PMID:9853965
- Six1: (TS19, knock-in reporter) PMID:12783782
- Six2: (TS17, RNA in situ) PMID:7720577
- Slc6a20b: (TS17, RNA in situ); (TS17, RNA in situ) PMID:21491542
- Sox9: (TS20, immunohistochemistry) PMID:32020708; (TS20, immunohistochemistry) PMID:35317954; 1 more
- Sparc: (TS17, RNA in situ)
- Srgap1: (TS19, knock-in reporter) PMID:26026792
- Srrd: (TS17, RNA in situ)
- Stc1: (TS17, immunohistochemistry) PMID:11146507; (TS17, RNA in situ) PMID:11146507
- Stra6 (stimulated by retinoic acid gene 6): (TS20, RNA in situ) PMID:9203140
- Tbx2: (TS15, RNA in situ) PMID:15459098
- Tbx3: (TS19, RNA in situ) PMID:22223620
- Tcf21: (TS17, RNA in situ) PMID:11287187
- Tcf7: (TS17, RNA in situ) PMID:8223271
- Tcn2: (TS17, RNA in situ) PMID:21491542; (TS17, RNA in situ)
- Tgfb1i1: (TS17, RNA in situ)
- Tgfb2: (TS17, RNA in situ)
- Tgfbi: (TS17, RNA in situ)
- Tgfbr1: (TS17, RNA in situ) PMID:21491542; (TS17, RNA in situ)
- Tle6 (transducin-like enhancer of split 6): (TS17, RNA in situ)
- Tmem45a: (TS17, RNA in situ)
- Top2b: (TS17, RNA in situ)
- Tshz3: (TS17, RNA in situ)
- Unc5cl: (TS17, RNA in situ)
- Usp39: (TS17, RNA in situ)
- Usp9x: (TS17, RNA in situ)
- Vcan: (TS17, RNA in situ) PMID:21491542; (TS17, RNA in situ)
- Wnt4: (TS17, RNA in situ) PMID:21491542; (TS17, RNA in situ) PMID:17452023; 1 more
- Wt1: (TS17, immunohistochemistry) PMID:24370450; (TS15, immunohistochemistry) PMID:15196959; 4 more
- Ywhab: (TS17, RNA in situ)
- Ywhaq: (TS17, RNA in situ)
- Zeb2: (TS17, RNA in situ)
- Zfp354c: (TS17, RNA in situ)
- Zfp704: (TS17, knock-in reporter) PMID:17693064; (TS15, knock-in reporter) PMID:17693064; 1 more

Structure: mesonephros mesenchyme
Identifier: EMAPA:16745
Synonyms: mesonephric mesenchyme
Parent terms: is a genitourinary system mesenchyme; is a reproductive system mesenchyme; part of mesonephros
